Organism: Homo sapiens
Source: CellMarker 2.0
Tissue: Posterior fossa
Condition: Pediatric ependymoma

Marker genes (1):
- ATF3 (activating transcription factor 3): experiment (PMID 32663469)

Cell type: Neural stem-like cell, Posterior fossa, Pediatric ependymoma
Papers: Single-Cell RNA-Seq Reveals Cellular Hierarchies and Impaired Developmental Trajectories in Pediatric Ependymoma. Cancer cell 2020 (PMID 32663469)
